Organism: Mus musculus
Source: MSigDB 2026.2.Mm, Mammalian Phenotype Ontology

Members (8):
- Cacna2d2 (calcium channel, voltage-dependent, alpha 2/delta subunit 2)
- Cd86 (CD86 antigen)
- Dst (dystonin)
- Lama4 (laminin, alpha 4)
- Lbx1 (ladybird homeobox 1)
- Ntn1 (netrin 1)
- Rab18 (RAB18, member RAS oncogene family)
- Runx3 (runt related transcription factor 3)

Gene list: MP_ABNORMAL_DORSAL_SPINAL_ROOT_MORPHOLOGY
any structural anomaly of the posterior bundle of nerves emerging from the spinal cord to join with the anterior/ventral nerve bundle at each spinal cord segment to form one of the 31 paired peripheral nerves
Exact source: MP:0003994
